Organism: Xenopus tropicalis
Source: Alliance of Genome Resources disease annotations
Evidence codes: IEA electronic annotation

Associated genes (1):
- dscaml1 (Down syndrome cell adhesion molecule like 1): implicated via orthology, IEA based on dscaml1 (Dre)

Further genes annotated to more specific terms (77):
ackr3, ahi1, ahr, bmp4, cacna1a, cep290, chn1, col25a1.2, colec11, dguok, fgf14, foxl2, frmd7, gpr143, gpr143l, hoxa1, kars1, kif21a, LOC100485637, LOC100486474, LOC100493121, LOC100495065, LOC100495212, LOC100495802, LOC100495968,
LOC101730386, LOC116410962, mafb, map2k6, mapt, mgme1, myf5, myh13, myh15, myh2, myh3, myh4, myh4l, myh7b, myh7l, myh8, myo7a, ntrk2, ogg1, pax6, phox2a, piezo1, piezo2, polg, polg2,
rnaseh1, robo1, rpgrip1l, rrm1, rrm2b, ryr1, sall4, slc25a4, slc25a5, slc38a8, slc9a6, sod1, tardbp, tfam, tk2, tmem67, top3a, tubb, tubb1, tubb2b, tubb3, tubb4a, tubb4b, tubb6, twnk,
XB22062350, zc4h2

Disease: ocular motility disease
Disorders that feature impairment of eye movements as a primary manifestation of disease. These conditions may be divided into infranuclear, nuclear, and supranuclear disorders. Diseases of the eye muscles or oculomotor cranial nerves (III, IV, and VI) are considered infranuclear. Nuclear disorders are caused by disease of the oculomotor, trochlear, or abducens nuclei in the BRAIN STEM. Supranuclear disorders are produced by dysfunction of higher order sensory and motor systems that control eye movements, including neural networks in the CEREBRAL CORTEX; BASAL GANGLIA; CEREBELLUM; and BRAIN STEM. Ocular torticollis refers to a head tilt that is caused by an ocular misalignment. Opsoclonus refers to rapid, conjugate oscillations of the eyes in multiple directions, which may occur as a parainfectious or paraneoplastic condition (e.g., OPSOCLONUS-MYOCLONUS SYNDROME). (Adams et al., Principles of Neurology, 6th ed, p240)
Identifier: DOID:1279
Synonyms: conjugate gaze spasm; conjugate gaze spasms; convergence excess; Convergence Excesses; Convergence Insufficiencies; Convergence Insufficiency
Parent terms: is a central nervous system disease; is a eye disease; is a cranial nerve disease
Child terms with annotated genes: Athabaskan brainstem dysgenesis syndrome (1); Christianson syndrome (1); congenital fibrosis of the extraocular muscles (11); Joubert syndrome 3 (1); Joubert syndrome 5 (1); Joubert syndrome 6 (2); Joubert syndrome 7 (1); ophthalmoplegia (54); strabismus (6); third cranial nerve disease (1); pathologic nystagmus (10)
